# abnormal fetal cardiomyocyte proliferation

Organism: Mus musculus
Source: Mouse Genome Informatics, Mammalian Phenotype annotations of single-gene genotypes

anomaly in the ability of the differentiating cardiac muscle cell population to undergo expansion by cell division

Genes whose perturbation gives this phenotype (26):
- Adam17 (a disintegrin and metallopeptidase domain 17): Adam17<tm1Imx>/Adam17<tm1Imx> PMID:14499647
- Calcrl (calcitonin receptor-like): Calcrl<tm1Kmca>/Calcrl<tm1Kmca> PMID:16537897
- Cdkn1b (cyclin dependent kinase inhibitor 1B): Cdkn1b<tm1Ako>/Cdkn1b<tm1Ako> PMID:10417393
- Cxadr (coxsackie virus and adenovirus receptor): Cxadr<tm1.1Mds>/Cxadr<tm1.1Mds> PMID:16543498
- Fgf16 (fibroblast growth factor 16): Fgf16<tm1Nit>/Y PMID:18816849
- Fgf9 (fibroblast growth factor 9): Fgf9<tm1Dor>/Fgf9<tm1Dor> PMID:15621532
- Gas2l3 (growth arrest-specific 2 like 3): Gas2l3<tm1d(EUCOMM)Hmgu>/Gas2l3<tm1d(EUCOMM)Hmgu> PMID:28698371
- Gbe1 (1,4-alpha-glucan branching enzyme 1): Gbe1<m1Yty>/Gbe1<m1Yty> PMID:21075835
- Gys1 (glycogen synthase 1, muscle): Gys1<Gt(OST33395)Lex>/Gys1<Gt(OST33395)Lex> PMID:15282316
- Hdac2 (histone deacetylase 2): Hdac2<tm1.2Eno>/Hdac2<tm1.2Eno> PMID:17639084
- Hopx (HOP homeobox): Hopx<tm1Eno>/Hopx<tm1Eno> PMID:12297046
- Hsd11b2 (hydroxysteroid 11-beta dehydrogenase 2): Hsd11b2<tm1Yko>/Hsd11b2<tm1Yko> PMID:10074485
- Htr2b (5-hydroxytryptamine (serotonin) receptor 2B): Htr2b<tm1Lum>/Htr2b<tm1Lum> PMID:10944220
- Igf2 (insulin-like growth factor 2): Igf2<tm1Rob>/Igf2<+> PMID:9389646
- Jarid2 (jumonji and AT-rich interaction domain containing 2): Jarid2<Gt(ROSA)1Gel>/Jarid2<Gt(ROSA)1Gel> PMID:15870077
- Kras (Kras proto-oncogene, GTPase): Kras<tm1Mok>/Kras<tm1Mok> PMID:9294608
- Mycn (Mycn proto-oncogene, bHLH transcription factor): Mycn<tm1Jrt>/Mycn<tm1Par> PMID:8287798
- Naca (nascent polypeptide-associated complex alpha polypeptide): Naca<tm1Dsr>/Naca<tm1Dsr> PMID:21071677
- Ncoa6 (nuclear receptor coactivator 6): Ncoa6<tm1.1Jkr>/Ncoa6<tm1.1Jkr> PMID:12446700
- Nfat5 (nuclear factor of activated T cells 5): Nfat5<tm1Skc>/Nfat5<tm1Skc> PMID:21765887
- Rbp4 (retinol binding protein 4, plasma): Rbp4<tm1Gott>/Rbp4<tm1Gott> PMID:12663486
- Rbpj (recombination signal binding protein for immunoglobulin kappa J region): Rbpj<tm1Kyo>/Rbpj<tm1Kyo> PMID:17336907
- Sos1 (SOS Ras/Rac guanine nucleotide exchange factor 1): Sos1<tm1.2Rak>/Sos1<tm1.2Rak> PMID:21041952; Sos1<tm1.2Rak>/Sos1<+> PMID:21041952
- Tbx20 (T-box 20): Tbx20<tm1.1Rph>/Tbx20<tm1.1Rph> PMID:15843414; Tbx20<tm1.1Sev>/Tbx20<tm1.1Sev> PMID:15843407; Tbx20<tm1Akis>/Tbx20<tm1Akis> PMID:15901664
- Terc (telomerase RNA component): Terc<tm1Rdp>/Terc<tm1Rdp> PMID:12505991
- Tgfbr3 (transforming growth factor, beta receptor III): Tgfbr3<tm1Stv>/Tgfbr3<tm1Stv> PMID:12773577

Further genes annotated to more specific terms (22):
Abl1, Actn2, Arid2, Bmp10, Casz1, Chd4, Chd7, Fam120b, Fendrr, Foxm1, Gata4, Gng5, Hspb7, Mapk11, Myh10, Shroom3, Slc39a8, Smarcd3, Sptbn1, Srsf5, Txnrd2, Ywhae

Identifier: MP:0003567
Synonyms: abnormal cardiomyoblast proliferation; abnormal foetal cardiomyocyte proliferation
Parent terms: is a abnormal cell proliferation; is a abnormal muscle physiology; is a abnormal fetal cardiomyocyte physiology
Child terms with annotated genes: increased fetal cardiomyocyte proliferation (6); decreased fetal cardiomyocyte proliferation (18)
